Organism: Homo sapiens
Source: miEAA, GO Annotations indirect mature

microRNAs (8):
hsa-miR-124-3p, hsa-miR-3148, hsa-miR-335-3p, hsa-miR-3611, hsa-miR-4289, hsa-miR-4666a-3p, hsa-miR-4668-5p, hsa-miR-625-5p

microRNA set: alpha-ketoglutarate transmembrane transporter activity (GO:0015139)
